Organism: Homo sapiens
Source: Harmonizome
Gene-disease associations curated from genetic association studies

postoperative complications; postoperative hemorrhage: F5
  disease cluster belonging to disease group unknown (Genetic Association Database)
htlv-i-associated myelopathy: HLA-DRB1
  disease cluster belonging to disease group other (Genetic Association Database)
clinical parameters and endocrine status in elderly men: AR, KLK3, SRD5A2
  disease cluster belonging to disease group aging (Genetic Association Database)
eosinophilic esophagitis (pediatric): DSG1, STAT6, WDR36
  disease cluster belonging to disease group other (Genetic Association Database)
hyper-igm syndrome: ICOS
alcoholism; marijuana abuse; tobacco use disorder: CHRNA3, CHRNA5, GABRA2
  disease cluster belonging to disease group chemdependency (Genetic Association Database)
hemochromatosis; myocardial infarction: HFE
  disease cluster belonging to disease group hematological (Genetic Association Database)
machado-joseph disease: ATXN3
  A spinocerebellar ataxia that is characterized by slow degeneration of the hindbrain and has_material_basis_in expansion of CAG triplet repeats (glutamine) in the ATXN3 gene. (Human Disease Ontology, DOID_1440)
atopic dermatitis.: CSF2
  A dermatitis that is a chronically relapsing inflammatory allergic response located_in the skin that causes itching and flaking. (Human Disease Ontology, DOID_3310)
cough: ACE, AGTR1, AGTR2, BDKRB2
  A sudden, audible expulsion of air from the lungs through a partially closed glottis, preceded by inhalation. (Human Phenotype Ontology, HP_0012735)
tic disorder; tic disorders: DRD4
  disease cluster belonging to disease group psych (Genetic Association Database)
bloom's syndrome: BLM
  disease cluster belonging to disease group other (Genetic Association Database)
optic disc atrophy: CACNA1F
  disease cluster belonging to disease group vision (Genetic Association Database)
alcoholism; sleep disorders: PER2
  disease cluster belonging to disease group chemdependency (Genetic Association Database)
complication, cardiovascular pregnancy; pregnancy complications, cardiovascular; thromboembolism: F2, F5, MTHFR
  disease cluster belonging to disease group cardiovascular (Genetic Association Database)
metastatic progression and poor survival: TP53
  disease cluster belonging to disease group cancer (Genetic Association Database)
esophagitis, peptic; peptic esophagitis: GSTP1, IL1B
  disease cluster belonging to disease group unknown (Genetic Association Database)
loperamide concentration: ABCB1
  disease cluster belonging to disease group pharmacogenomic (Genetic Association Database)
antiphospholipid syndrome; venous thrombosis: TFPI
  disease cluster belonging to disease group unknown (Genetic Association Database)
panic disorder and anxious personality: ADORA2A
  disease cluster belonging to disease group psych (Genetic Association Database)
atopic dermatitis. atopy: SPINK5
  disease cluster belonging to disease group immune (Genetic Association Database)
eye diseases; stevens-johnson syndrome: HLA-A, HLA-B, HLA-C, HLA-DQB1, HLA-DRB1
  disease cluster belonging to disease group vision (Genetic Association Database)
glaucoma, open-angle; hyperhomocysteinemia: MTHFR
  disease cluster belonging to disease group vision (Genetic Association Database)
myeloproliferative disorders; neovascularization, pathologic: JAK2
  disease cluster belonging to disease group cancer (Genetic Association Database)
binge eating disorder: DRD2
major depressive disorder and panic disorder: IKBKE, IL10, IL19
  disease cluster belonging to disease group psych (Genetic Association Database)
asthma. allergy.: TNF
  disease cluster belonging to disease group immune (Genetic Association Database)
hyperhomocystinemia: CBS, MTR, MTHFR, MTRR, NOS3
  An increased concentration of homocystine in the blood. (Human Phenotype Ontology, HP_0002160)
glutamic acid decarboxylase antibodies: HLA-DQB1
  disease cluster belonging to disease group metabolic (Genetic Association Database)
drug toxicity; neoplasms: DPYD, DPYS
  disease cluster belonging to disease group cancer (Genetic Association Database)

Collection: GAD Gene-Disease Associations
